uterus (part 1 of 4)
Rattus norvegicus, TISSUES (Jensen lab), experiments channel; confidence from 1 to 5

An organ of the female mammal for containing and usually for nourishing the young during development previous to birth.

Identifier: BTO:0001424
Parent terms: is a internal female genital organ
Aspect: BrendaTissueOBO

Genes annotated directly (10):
- Ahi1 (Abelson helper integration site 1): confidence 2, BodyMap | confidence 0, BodyMap
- Ak6 (adenylate kinase 6): confidence 0, BodyMap | confidence 1, BodyMap
- Ankrd12 (ankyrin repeat domain 12): confidence 0, BodyMap | confidence 1, BodyMap
- AY172581.24: confidence 4, BodyMap
- AY172581.9: confidence 4, BodyMap
- Ctnna3 (catenin alpha 3): confidence 2, BodyMap | confidence 1, BodyMap
- Lsm5 (LSM5 homolog, U6 small nuclear RNA and mRNA degradation associated): confidence 1, BodyMap | confidence 2, BodyMap
- mt-Co1 (cytochrome c oxidase I, mitochondrial): confidence 4, BodyMap
- Mtarc2 (mitochondrial amidoxime reducing component 2): confidence 0, BodyMap | confidence 1, BodyMap
- Palm2akap2 (PALM2 and AKAP2 fusion): confidence 2, BodyMap | confidence 0, BodyMap

Genes annotated directly: confidence 1, BodyMap (6834):
2010315B03Rikl, 2700097O09Rikl, 4933427D14Rikl, 5330417C22Rik, 6430548M08Rikl, 9530082P21Rikl, A0A096MKG0_RAT, A0A0G2JZE1_RAT, A0A0H2UHT7_RAT, Aaas, Aacs, Aadacl4fm2, Aagab, Aak1, Aamdc, Aar2, Aars2, Aarsd1, Aasdh, Aatf, Abca2, Abca3, Abca5, Abca8, Abcb10,
Abcb4, Abcb6, Abcb7, Abcb8, Abcc3, Abcc4, Abcd2, Abcd4, Abcf1, Abcf2, Abcg1, Abcg2, Abcg3l1, Abcg3l3, Abcg4, Abcg5, Abhd1, Abhd11, Abhd13, Abhd14a, Abhd17b, Abhd17c, Abhd18, Abhd5, Abhd6,
Abhd8, Abi3, Abi3bp, Abitram, Abl1, Abl2, Abraxas1, Abraxas2, Abt1, Abtb1, Abtb2, Abtb3, Acaa1a, Acad10, Acad11, Acad8, Acad9, Acap1, Acap3, Acat2, Acat2l1, Acbd3, Acbd4, Acbd5, Accs,
Ace, Acer2, Acer3, Ache, Ackr4, Acot11, Acot13, Acot2, Acot7, Acox3, Acp2, Acp5, Acp6, Acrbp, Acsbg1, Acsf2, Acsf3, Acsl1, Acsm5, Acss2, Actc1, Actl6a, Actmap, Actn2, Actr3b,
Actr5, Actr6, Actr8, Acvr1, Acvr1b, Acvrl1, Acy1, Acy3, Acyp1, Acyp2, Adam12, Adam15, Adam22, Adam28, Adam33, Adam4, Adam8, Adamts12, Adamts14, Adamts15, Adamts3, Adamts6, Adamtsl4, Adamtsl5, Adap2,
Adarb1, Adat1, Adat2, Adck1, Adck2, Adck5, Adcy2, Adcy3, Adcy4, Adcy5, Adcy7, Adcy9, Adcyap1r1, Adgb, Adgra3, Adgre4, Adgre5, Adgrf5, Adgrg1, Adgrg5, Adgrg6, Adgrl1, Adgrl2, Adgrl3, Adh4,
Adi1, Adissp, Adm, Adpgk, Adprm, Adprs, Adra1a, Adrb2, Aebp2, Aen, Afap1l1, Afap1l2, Aff1, Aff3, Afg2a, Afg2b, Afg3l1, Afmid, Agap2, Agap3, Agbl4-2, Agbl5, Ager, Agfg2, Aggf1,
Agk, Agl, Ago3, Ago4, Agpat1, Agpat2, Agpat3, Agpat5, Agtpbp1, Agtr1a, Agtr1b, Agtrap, Ahcy, Ahcyl2, Ahdc1, Ahnak2, Ahr, Ahsg, Aif1l, Aig1, Aim2, Aimp2, Aip, Airim, Ajuba,
Ak1, Ak4, Ak5, Akap17a, Akap17b, Akap7, Akip1, Akna, Akr1b15, Akr1c19, Akr1c8, Akr1d1, Akr1e2, Akr7a2, Alad, Alas2, Aldh16a1, Aldh1a1, Aldh1l2, Aldh5a1, Aldh7a1, Aldob, Aldoc, Alg1, Alg10,
Alg11, Alg12, Alg13, Alg14, Alg2, Alg3, Alg6, Alg8, Alg9, Alkal2, Alkbh1, Alkbh7, Alkbh8, Alms1, Alox15b, Alox5, Alox5ap, Alpk1, Alpl, Als2, Als2cl, Alx3, Amacr, Ambp, Ambra1,
Amdhd2, Amelx, Amer1, Amigo1, Ammecr1, Ammecr1l, Amn1, Amot, Amotl1, Amotl2, Ampd2, Ampd3, Amt, Amz1, Amz2, Anapc10, Anapc11, Anapc16, Anapc7, Angel1, Angel2, Angpt1, Angpt2, Angptl3, Angptl4,
Angptl7, Angptl8, Ankib1, Ankrd13b, Ankrd13c, Ankrd16, Ankrd26, Ankrd33b, Ankrd39, Ankrd42, Ankrd44, Ankrd49, Ankrd50, Ankrd52, Ankrd53, Ankrd54, Ankrd55, Ankrd6, Ankrd61, Ankrd63, Ankrd9, Anks1a, Anks3, Anks6, Ano1,
Ano10, Anp32a, Anp32b, Anpep, Antkmt, Anxa3, Aopep, Aox4, Ap1ar, Ap1b1, Ap1g2, Ap1m1, Ap1m2, Ap1s1, Ap1s3, Ap2a1, Ap3b2, Ap3m2, Ap4b1, Ap4e1, Ap4s1, Ap5b1, Ap5m1, Ap5s1, Apaf1,
Apba1, Apba3, Apbb1, Apbb1ip, Apbb2, Apbb3, Apcdd1l, Apeh, Apex2, Aph1b, Apip, Aplnr, Aplp1, Apmap, Apoa2, Apob, Apobec1, Apobec3, Apobr, Apoc1, Apol11a, Apoo, Apool, Appl2, Aptx,
Arel1, Arf2, Arfgef2, Arfgef3, Arhgap10, Arhgap11a, Arhgap15, Arhgap18, Arhgap21, Arhgap22, Arhgap23, Arhgap25, Arhgap26, Arhgap27, Arhgap28, Arhgap30, Arhgap31, Arhgap32, Arhgap39, Arhgap42, Arhgap44, Arhgap45, Arhgap6, Arhgap8, Arhgap9,
Arhgef1, Arhgef10, Arhgef10l, Arhgef11, Arhgef18, Arhgef26, Arhgef28, Arhgef39, Arhgef4, Arhgef6, Arhgef7, Arid1a, Arid1b, Arid3a, Arid4a, Arid4b, Arid5a, Ark2n, Arl10, Arl11, Arl13b, Arl15, Arl16, Arl2, Arl3,
Arl4d, Arl5b, Arl6, Arl6ip4, Arl6ip6, Armc5, Armc6, Armc7, Armc8, Armc9, Armcx2, Armcx4, Armcx5, Armcx6, Armh3, Armh4, Arpin, Arr3, Arrb1, Arrb2, Arrdc1, Arrdc2, Arsa, Arsb, Arsg,
Arsk, Arsl, Art3, Arv1, Arvcf, As3mt, Asah2, Asap3, Asb1, Asb13, Asb14, Asb16, Asb3, Asb4, Asb5, Asb6, Asb7, Ascc2, Asf1a, Asgr2, Asl, Asmtl, Asns, Asnsd1, Aspa,
Asph, Aspn, Aspscr1, Asrgl1, Aste1, Asxl2, Atad2, Atad3a, Atad5, Atat1, Atf3, Atf6b, Atf7, Atg10, Atg101, Atg14, Atg16l1, Atg16l2, Atg2b, Atg4b, Atg4c, Atg4d, Atg5, Atg7, Atg9a,
Atl1, Atl2, Atmin-ps2, Atoh8, Atosb, Atp11c, Atp13a1, Atp13a2, Atp13a3, Atp23, Atp2a3, Atp5f1d, Atp5mpl, Atp6v0a4, Atp6v0e2, Atp6v1c2, Atp8a1, Atp8b4, Atpaf1, Atpaf2, Atpsckmt, Atr, Atraid, Atrip, Atxn1,
Atxn1l, Atxn2, Atxn2l, Atxn3, Atxn7, Atxn7l1, Atxn7l2, Aurka, Aurkb, Aurkc, Aven, Avil, Avpi1, AY172581.1, AY172581.11, AY172581.13, AY172581.14, AY172581.17, AY172581.21, AY172581.23, AY172581.4, AY172581.5, AY172581.8, B3galt2, B3galt6,
B3gnt2, B4galt2, B4galt6, B4galt7, B4gat1, B9d2, Babam1, Bacc1, Bach1, Bad, Bag3, Bag4, Bahd1, Baiap2, Baiap2l1, Bak1, Bambi, Banp, Batf, Batf3, Bax, Baz1a, Bbln, Bbs1, Bbs10,
Bbs12, Bbs2, Bbs4, Bbs5, Bbs7, Bbs9, Bcar1, Bcar3, Bccip, Bche, Bckdhb, Bcl2, Bcl2l1, Bcl2l11, Bcl2l12, Bcl2l13, Bcl2l14, Bcl3, Bcl6, Bcl7b, Bcl9, Bcl9l, Bclaf3, Bco2, Bcor,
Bcorl1, Bcr, Bcs1l, Bdh1, Bdh2, Bend5, Bend7, Best1, Bex1, Bfar, Bicc1, Bicd1, Bicd2, Bicra, Bicral, Bid, Bin1, Bin2, Bin3, Birc3, Birc5, Bivm, Bkgd, Blcap, Bles03,
Blm, Blnk, Bloc1s2, Bloc1s3, Bloc1s5, Bloc1s6, Bltp3a, Bltp3b, Blvra, Blvrb, Blzf1, Bmal1, Bmp3, Bmp6, Bmpr1b, Bms1, Bmyc, Bnip1, Boc, Bod1, Bod1l1, Bola1, Bola3, Bop1, Bora,
Borcs6, Bpgm, Bphl, Bpifc, Braf, Brap, Brat1, Brca2, Brcc3, Brd10, Brd2, Brd3, Brd4, Brd8, Brd9, Brf1, Brf2, Bri3, Bri3bp, Brix1, Brme1, Brpf1, Brpf3, Brsk1, Brwd3,
Bspry, Bst1, Btbd10, Btbd19, Btbd2, Btbd3, Btbd6, Btbd9, Btd, Btrc, Bub1, Bud13, Bud23, Bysl, C10h17orf58, C10h17orf75, C10h1orf35, C11h21orf91, C11h22orf39, C11h3orf38, C12h12orf76, C130050O18Rikl, C13h1orf21, C13h1orf53, C13h1orf74,
C15h14orf93, C16h19orf44, C17h7orf25, C18h18orf54, C18h5orf63, C1d, C1galt1, C1h10orf143, C1h10orf88, C1h11orf24, C1h19orf12, C1h19orf48, C1h6orf120, C1h9orf40, C1h9orf85, C1qtnf1, C1qtnf2, C1qtnf3, C1qtnf6, C1qtnf7, C1rl, C2, C2cd2, C2cd2l, C2cd3,
C2cd4c, C2cd5, C2h1orf52, C2h4orf33, C2h4orf46, C2h5orf22, C2h5orf34, C3ar1, C3h9orf78, C4a, C4h12orf60, C4h2orf42, C4h2orf68, C5ar1, C5ar2, C5h1orf122, C5h1orf159, C5h1orf174, C5h1orf50, C5h9orf152, C6, C7h19orf25, C7h8orf33, C7h8orf76, C7h8orf82,
C8g, C8h11orf71, C8h19orf38, C9h2orf69, C9orf72, Ca11, Ca12, Ca14, Ca2, Ca3, Ca5b, Ca8, Ca9, Caap1, Cab39l, Cabin1, Cables1, Cacfd1, Cachd1, Cacna1d, Cacna1e, Cacna1h, Cacna2d3, Cacnb2, Cactin,
Cad, Cadm1, Cadm3, Cadps2, Calca, Calhm2, Calhm5, Camk1, Camk1d, Camk2g, Camk2n1, Camkk1, Camkk2, Camkmt, Camlg, Camsap1, Camta2, Cand2, Cant1, Capn10, Capn13, Capn15, Capn5, Caprin2, Card10,
Card14, Card19, Carf, Carm1, Carmil1, Carnmt1, Carns1, Cars1, Cars2, Casd1, Caskin2, Casp4, Casp8, Casp8ap2, Casp9, Casq1, Castor1, Castor2, Casz1, Cbfa2t2, Cblb, Cblc, Cbll1, Cbr3, Cbr4,
Cbx2, Cbx4, Cbx7, Cbx8, Cby1, Cc2d1a, Cc2d1b, Ccar1, Ccar2, Ccbe1, Ccdc102a, Ccdc106, Ccdc112, Ccdc117, Ccdc12, Ccdc120, Ccdc124, Ccdc125, Ccdc126, Ccdc134, Ccdc137, Ccdc138, Ccdc14, Ccdc141, Ccdc149,
Ccdc15, Ccdc157, Ccdc159, Ccdc163, Ccdc167, Ccdc17, Ccdc170, Ccdc174, Ccdc18, Ccdc181, Ccdc22, Ccdc25, Ccdc28b, Ccdc3, Ccdc30, Ccdc32, Ccdc39, Ccdc43, Ccdc51, Ccdc57, Ccdc59, Ccdc6, Ccdc61, Ccdc62, Ccdc66,
Ccdc68, Ccdc69, Ccdc71, Ccdc71l, Ccdc82, Ccdc86, Ccdc88b, Ccdc88c, Ccdc92, Ccdc97, Ccdc9b, Cchcr1, Ccl11, Ccl24, Ccl5, Ccn1, Ccn2, Ccn4, Ccna2, Ccnc, Ccndbp1, Ccne2, Ccnk, Ccnq, Ccnyl1,
Ccp110, Ccr1, Ccr3, Ccs, Ccser1, Cd101, Cd109, Cd14, Cd160, Cd163, Cd180, Cd1d1, Cd2, Cd200, Cd200r1, Cd22, Cd244, Cd274, Cd276, Cd300c2, Cd300c2l1, Cd300e, Cd300lf, Cd33, Cd37,
Cd38, Cd40, Cd46, Cd68, Cd7, Cd80, Cd82, Cd83, Cd84, Cd86, Cd8a, Cd99l2, Cd99l4, Cdan1, Cdc14a, Cdc14b, Cdc20, Cdc25a, Cdc25b, Cdc25c, Cdc26, Cdc40, Cdc42bpb, Cdc42bpg, Cdc42ep1,
Cdc42ep2, Cdc42ep3, Cdc42ep5, Cdc50b, Cdc73, Cdca4, Cdca7, Cdca7l, Cdca8, Cdcp1, Cdh1, Cdh13, Cdh3, Cdh5, Cdh6, Cdip1, Cdk1, Cdk10, Cdk11b, Cdk14, Cdk19, Cdk2, Cdk20, Cdk2ap2, Cdk5,
Cdk5rap1, Cdk5rap2, Cdk6, Cdk9, Cdkal1, Cdkl1, Cdkl5, Cdkn1a, Cdkn2aip, Cdkn2c, Cdkn3, Cdo1, Cdon, Cdpf1, Cdr2, Cdr2l, Cds1, Cdv3, Cdyl, Cdyl2, Ceacam1, Ceacam9, Cebpa, Cebpd, Cebpzos,
Cecr2, Cela1, Celf2, Celsr1, Celsr2, Cemip2, Cenatac, Cenpc, Cenpf, Cenpl, Cep104, Cep112, Cep126, Cep131, Cep135, Cep162, Cep164, Cep170, Cep170b, Cep19, Cep192, Cep250, Cep295, Cep295nl, Cep350,
Cep44, Cep57, Cep57l1, Cep63, Cep68, Cep70, Cep76, Cep78, Cep83, Cep85, Cep85l, Cep89, Cep95, Cep97, Cercam, Cerk, Cers4, Cers6, Ces2b, Cfap141, Cfap157, Cfap161, Cfap20, Cfap276, Cfap298,
Cfap300, Cfap410, Cfap69, Cfap97, Cgas, Cgn, Cgref1, Cgrrf1, Chac2, Chad, Chaf1a, Champ1, Chchd2l2, Chchd4, Chchd4l1, Chchd5, Chchd7, Chd1l, Chd7, Chdh, Chek2, Cherp, Chfr, Chic1, Chic2,
Chit1, Chka, Chkb, Chlsn, Chm, Chmp1b2, Chmp4bl1, Chmp4c, Chmp6, Chn1, Chn2, Chp2, Chpf2, Chrd, Chrdl1, Chrdl2, Chrm2, Chrna7, Chst11, Chst12, Chst14, Chst15, Chst2, Chuk, Ciao1,
Ciao3, Ciapin1, Cib1, Cidea, Cideb, Ciita, Cilk1, Cimap1c, Cimip2a, Cinp, Cipc, Cirsr, Cisd3, Cited4, Ciz1, Ckap4, Cklf, Ckm, Ckmt1, Cks1b, Cks2, Clasrp, Clca4, Clcc1, Clcf1,
Clcn3, Clcn5, Clcn6, Clcn7, Cldn1, Cldn10, Cldn12, Cldn15, Cldn20, Cldn4, Cldn7, Cldn8, Clec14a, Clec2d, Clec2d2l3, Clec3b, Clec4a, Clec4a2, Clic2, Clic6, Clip2, Clip4, Clk2, Clmb, Cln3,
Cln6, Cln8, Clp1, Clpb, Clpp, Clptm1l, Cluh, Clxn, Clybl, Cmbl, Cmc1, Cmc2, Cmip, Cmklr1, Cmpk2, Cmss1, Cmtm4, Cmtm7, Cmtm8, Cmtr2, Cnbd2, Cndp1, Cnksr2, Cnksr3, Cnnm2,
Cnnm3, Cnnm4, Cnot11, Cnot4, Cnot9, Cnpy3, Cnr1, Cnrip1, Cnst, Cntf, Cntln, Cntn1, Cntnap1, Cntrl, Coa4, Coa7, Coa8, Coasy, Cobl, Coch, Cog1, Cog2, Cog8, Coil, Col11a1,
Col17a1, Col24a1, Col27a1, Col4a3, Col4a4, Col5a3, Col6a6, Col7a1, Commd2, Commd5, Commd7, Comtd1, Coprs, Cops6, Cops7b, Coq10a, Coq2, Coq3, Coq4, Coq5, Coq6, Coq7, Coq8a, Coq8b, Coro2a,
Coro2b, Coro6, Coro7, Coro7-2, Cox10, Cox15, Cox18, Cox19, Cox4i2, Cox6a2, Cox6b2, Cox8b, Coxfa4l2, Coxfa4l3, Cpap, Cpeb1, Cpeb2, Cplane1, Cplane2, Cplx2, Cpm, Cpne2, Cpne7, Cpne8, Cpox,
Cpped1, Cpsf1, Cpsf4, Cpt1b, Cpt1c, Cpt2, Cptp, Cpxm2, Cpz, Cradd, Cramp1, Crb3, Crcp, Creb1, Creb3l1, Creb5, Crebl2, Creg1, Creld1, Crem, Crim1, Crispld1, Crlf2, Crlf3, Crnkl1,
Crocc, Crppa, Crtc1, Crtc3, Cry1, Cry2, Cryab, Crybg1, Cryz, Cryzl1, Csad, Csdc2, Csf1, Csf2ra, Csf2rb, Csf3r, Csgalnact1, Csgalnact2, Csk, Csnk1g1, Csnk2a2, Cspg4, Cspg5, Csrnp2, Cst7,
Cstf1, Cstf2, Cstf2t, Cstf3, Cstpp1, Ctbs, Ctdnep1, Ctdspl, Ctf1, Cth, Cthrc1, Ctif, Ctnnbip1, Ctnnbl1, Ctns, Ctse, Ctsw, Cttnbp2nl, Ctu1, Ctxn1, Cuedc1, Cuedc2, Cul2, Cul7, Cul9,
Cuta, Cutc, Cwc22, Cwc25, Cwc27, Cwf19l1, Cwf19l2, Cx3cl1, Cx3cr1, Cxadr, Cxcl1, Cxcl10, Cxcl12, Cxcl14, Cxcl17, Cxcl6, Cxcl9, Cxcr3, Cxcr4, Cxcr6, Cxhxorf38, Cxxc1, Cxxc5, Cyb561, Cyb561a3,
Cyb561d2, Cyb5d1, Cyb5r1, Cyb5r2, Cybrd1, Cyct, Cyfip2, Cyld, Cyp11a1, Cyp21a1, Cyp2c12, Cyp2e1, Cyp2j10, Cyp2j4, Cyp2t1, Cyp2u1, Cyp39a1, Cyp4a8, Cyp4f17, Cyp4f18, Cyp4f6, Cyp4v3, Cyp51, Cyp7b1, Cyren,
Cysltr1, Cyth1, Cyth3, Cytip, Cytl1, Cyyr1, Czib, D2hgdh, D3Z7Y4_RAT, D3Z8F3_RAT, D3Z940_RAT, D3ZCH5_RAT, D3ZDM8_RAT, D3ZE74_RAT, D3ZGW6_RAT, D3ZGY4_RAT, D3ZHE6_RAT, D3ZI75_RAT, D3ZJD3_RAT, D3ZLR0_RAT, D3ZMU9_RAT, D3ZNA3_RAT, D3ZNL9_RAT, D3ZPL5_RAT, D3ZQ01_RAT,
D3ZQ54_RAT, D3ZQW0_RAT, D3ZRS6_RAT, D3ZS15_RAT, D3ZU48_RAT, D3ZU53_RAT, D3ZUF0_RAT, D3ZV53_RAT, D3ZWF4_RAT, D3ZX87_RAT, D3ZXG1_RAT, D4A242_RAT, D4A422_RAT, D4A4D6_RAT, D4A5L9_RAT, D4A6V3_RAT, D4A7L5_RAT, D4A829_RAT, D4A883_RAT, D4A8X2_RAT, D4ACK9_RAT, D4ADN7_RAT, D4AE02_RAT, Da2-19, Daam1,
Dach1, Dact1, Daglb, Dalrd3, Dap3, Dapk2, Dapp1, Dars2, Daxx, Dbn1, Dbndd2, Dbr1, Dbt, Dcaf1, Dcaf10, Dcaf15, Dcaf17, Dcaf4, Dcaf5, Dcaf7, Dcakd, Dcbld1, Dcdc2a, Dchs1, Dck,
Dclk1, Dclk2, Dclre1a, Dclre1b, Dclre1c, Dcp1a, Dcp1b, Dcp2, Dcph1, Dcps, Dctd, Dctn3, Dctpp1, Dcun1d1, Dcun1d3, Dcun1d4, Dcxr, Dda1, Ddah1, Ddb2, Ddhd1, Ddit4l, Ddrgk1, Ddx10, Ddx19a,
Ddx20, Ddx27, Ddx28, Ddx31, Ddx39a, Ddx41, Ddx51, Ddx52, Ddx54, Ddx55, Ddx56, Ddx59, Deaf1, Dedd, Dedd2, Def6, Def8, Degs2, Dennd10, Dennd11, Dennd1a, Dennd1b, Dennd1c, Dennd2a, Dennd2c,
Dennd2d, Dennd3, Dennd4a, Dennd4b, Depdc5, Depdc7, Depp1, Desi1, Desi2, Det1, Dexi, Dffa, Dffb, Dgat1, Dgat2, Dgcr6, Dgcr8, Dgkh, Dgki, Dgkq, Dgkz, Dglucy, Dhcr24, Dhcr7, Dhdds,
Dhdh, Dhodh, Dhps, Dhrs1, Dhrs11, Dhrs13, Dhrs4, Dhrs7b, Dhrs7l1, Dhrsx, Dhtkd1, Dhx16, Dhx29, Dhx30, Dhx32, Dhx33, Dhx35, Dhx37, Dhx38, Dhx58, Dhx8, Diablo, Diaph1, Dicer1, Dimt1,
Dip2a, Dipk1a, Dipk1b, Dipk2a, Dipk2b, Diras3, Dis3, Dis3l, Dis3l2, Disp1, Dixdc1, Dkk2, Dkk4, Dlat, Dlc1, Dlg3, Dlg4, Dlg5, Dlgap1, Dlgap4, Dlgap5, Dll4, Dlx5, Dlx6, Dmac1,
Dmac2, Dmac2l, Dmap1, Dmwd, Dmxl2, Dnaaf10, Dnaaf2, Dnaaf5, Dnaaf9, Dnai7, Dnajb12, Dnajb13, Dnajb2, Dnajb3, Dnajb5, Dnajb7, Dnajc11, Dnajc15, Dnajc16, Dnajc17, Dnajc19, Dnajc2, Dnajc21, Dnajc24, Dnajc25,
Dnajc27, Dnajc28, Dnajc30, Dnajc4, Dnajc9, Dnal1, Dnal4, Dnase1l2, Dnhd1, Dnlz, Dnm1, Dnm3, Dnmbp, Dnmt1, Dnph1, Dnttip1, Dnttip2, Dock11, Dock2, Dock3, Dock4, Dock5, Dock6, Dock8, Dohh,
Dok1, Dok2, Dok3, Dok4, Dolk, Dolpp1, Donson, Dop1a, Dorip1, Dot1l, Dpagt1, Dpcd, Dpep2, Dpf1, Dph1, Dph2, Dph3, Dph5, Dph6, Dph7, Dpm1, Dpm2, Dpp4, Dpp6, Dpp9,
Dppa3, Dpy19l3, Dpy19l4, Dpyd, Dqx1, Dram1, Drc4, Drosha, Dsc2, Dse, Dsel, Dsg2, Dsp, Dstyk, Dtd1, Dtd2, Dtna, Dtnb, Dtnbp1, Dtwd1, Dtx2, Dtx4, Dtymk, Dus1l, Dus2,
Dus3l, Dusp1, Dusp10, Dusp12, Dusp14, Dusp16, Dusp18, Dusp19, Dusp26, Dusp3, Dusp7, Dut, Dux4, Dvl1, Dvl2, Dvl3, Dxo, Dym, Dync2h1, Dync2i1, Dync2i2, Dync2li1, Dynlt2b, Dyrk1b, Dysf,
Dzank1, Dzip1, Dzip1l, Dzip3, E2f3, E2f4, E2f5, E2f6, E4f1, E9PSU5_RAT, Eaf1, Ebag9, Ebf1, Ebf4, Ebi3, Ebp, Ebpl, Ecd, Ece2, Echdc1, Echdc2, Echdc3, Ecm1, Ecscr, Ecsit,
Ect2, Eda2r, Edaradd, Edc3, Edem2, Edil3, Edn1, Ednra, Ednrb, Edrf1, Eed, Eef1akmt1, Eef1akmt2, Eef1akmt4, Eef1e1, Eefsec, Eeig1, Eepd1, Efcab14, Efcab7, Efcc1, Efhc1, Efl1, Efna1, Efna4,
Efna5, Efnb1, Efnb2, Efs, Eftud2, Egfl8, Egln3, Egr1, Ehbp1, Ehd3, Ehf, Ehhadh, Ehmt1, Eid2b, Eif1ad, Eif2ak3, Eif2ak4, Eif2b1, Eif2b2, Eif2b3, Eif2b4, Eif2d, Eif4e3, Eif4enif1, Eif4g1,
Eif5a2, Eif5b, Eipr1, Elac1, Elac2, Elapor2, Elf2, Elf4, Elk1, Ell, Ell2, Elmo2, Elmo3, Elmod2, Elmod3, Eln, Eloc, Elovl4, Elovl6, Elovl7, Elp4-ps1, Elp5, Elp6, Emc1, Emc4,
Emc6, Emc8, Eme2, Emg1, Emilin2, Eml2, Eml3, Eml5, Eml6, Emsy, Emx2, Enc1, Endod1, Endog, Endov, Engase, Eno3, Enoph1, Enox1, Enpp1, Enpp4, ENSRNOP00000053070, ENSRNOP00000056277, ENSRNOP00000064495, ENSRNOP00000064496,
ENSRNOP00000066610, Entpd2, Entpd5, Entpd6, Entpd7, Eogt, Eola1, Epas1, Epb41l3, Epb41l4a, Epb41l5, Epc2, Epha1, Epha2, Epha4, Epha7, Ephb2, Ephb3, Ephb6, Ephx1, Ephx2, Eps15l1, Eps8, Eps8l1, Eps8l2,
Eral1, Erbb2, Erbb3, Erc1, Erc2, Ercc1, Ercc2, Ercc3, Ercc5, Ercc6, Ercc8, Erf, Erg, Erg28, Ergic1, Eri1, Eri2, Erich1, Erlin1, Erlin2, Ermard, Ern1, Ero1a, Ero1b, Esam,
Esf1, Esrp1, Esrp2, Esrra, Ess2, Etaa1, Ethe1, Etl4, Ets1, Etv1, Etv3, Etv5, Etv6, Eva1c, Evc, Evc2, Evi2b, Evi5l, Evl, Evpl, Exd2, Exo5, Exoc3l1, Exoc6, Exoc8,
Exog, Exosc2, Exosc3, Exosc4, Exosc5, Exosc6, Exosc8, Exosc9, Exph5, Ext1, Extl2, Eya2, Ezh2, F10, F13a1, F1LPW6_RAT, F1LT30_RAT, F1LT46_RAT, F1LTD4_RAT, F1LU15_RAT, F1LUW0_RAT, F1LVK8_RAT, F1LWK7_RAT, F1LXA1_RAT, F1LZY4_RAT,
F1M034_RAT, F1M053_RAT, F1M405_RAT, F1M520_RAT, F1M556_RAT, F1M5G7_RAT, F1M711_RAT, F1M7L9_RAT, F1MA00_RAT, F2r, F2rl3, F7EUP0_RAT, F7F730_RAT, F7F9J5_RAT, F7FKF2_RAT, F8, F8a1, Faap100, Faap20, Fabp1, Fabp3, Fabp4, Fabp5, Fadd, Fads3,
Faf2, Fah, Fahd1, Fahd2a, Fam107b, Fam110b, Fam110d, Fam117a, Fam117b, Fam124a, Fam135a, Fam13a, Fam13c, Fam149a, Fam149b1, Fam151a, Fam151b, Fam167b, Fam168a, Fam169b, Fam171a2, Fam171b, Fam174a, Fam174b, Fam178b,
Fam180a, Fam184a, Fam185a, Fam193b, Fam199x, Fam204a, Fam20a, Fam20c, Fam216a, Fam219a, Fam220a, Fam221a, Fam222b, Fam227a, Fam234b, Fam241b, Fam32al1, Fam3d, Fam43a, Fam53a, Fam53c, Fam76a, Fam98a, Fam98c, Fan1,
Fancc, Fance, Fancf, Fanci, Fancl, Far2, Farp1, Farp2, Fars2, Fas, Fastk, Fastkd1, Fastkd2, Fastkd3, Fat4, Faxc, Fbf1, Fbl, Fblim1, Fbln2, Fbln5, Fbp2, Fbrs, Fbrsl1, Fbxl12,
Fbxl15, Fbxl17, Fbxl19, Fbxl22, Fbxl4, Fbxl6, Fbxl7, Fbxo10, Fbxo25, Fbxo31, Fbxo33, Fbxo34, Fbxo4, Fbxo42, Fbxo46, Fbxo7, Fbxo8, Fbxo9, Fbxw17, Fbxw4, Fbxw7, Fbxw8, Fbxw9, Fcgbp, Fcgr2b,
Fchsd1, Fchsd2, Fcna, Fcnb, Fdft1, Fdps, Fdx1, Fdx2, Fdxacb1, Fech, Fem1a, Fen1, Fer, Fermt1, Fermt3, Fes, Fez1, Fez2, Fgd2, Fgd3, Fgd5, Fgf10, Fgf7, Fgfr3, Fgfrl1,
Fgg, Fggy, Fgr, Fhdc1, Fhip1b, Fhip2a, Fhip2b, Fhl3, Fhl5, Fibin, Fig4, Filip1, Fitm2, Fiz1, Fjx1, Fkbp15, Fkbp2, Fkbp5, Fkbpl, Fkrp, Fktn, Flad1, Fli1, Flot1, Flot2,
Flrt2, Flrt3, Flt1, Flt4, Flvcr1, Flywch1, Fmc1, Fmn1, Fmnl1, Fmo1, Fmo2, Fmo3, Fmo4, Fmod, Fn3krp, Fnbp1, Fndc7, Fnip2, Fntb, Focad, Folr1, Fos, Fosl1, Foxa2, Foxj2,
Foxk1, Foxk2, Foxl2, Foxn3, Foxo1, Foxo4, Foxp4, Foxred2, Foxs1, Fpgs, Fpgt, Fra10ac1, Frem1, Frg1, Frk, Frmd4a, Frmd4b, Frmd8, Frrs1, Frs2, Fry, Frzb, Fsaf1, Fst, Fstl3,
Ftsj1, Fuca2, Fundc1, Fundc2, Fus, Fut2, Fut4, Fxn, Fxyd2, Fxyd3, Fxyd4, Fxyd5, Fxyd7, Fyb1, Fyn, Fzd2, Fzd3, Fzd4, Fzd6, Fzd7, Fzr1, G0s2, G2e3, G4, G6pc3,
Gab1, Gab2, Gabbr1, Gabpb1, Gabpb2, Gabra2, Gadd45b, Gadd45g, Gal3st4, Galc, Gale, Galk1, Galk2, Galns, Galnt10, Galnt12, Galnt15, Galnt16, Galnt18, Galnt3, Galnt7, Galntl5, Gamt, Gan, Ganc,
Gapt, Garin5a, Garre1, Gas2l1, Gas7, Gata2, Gata6, Gatad2b, Gatb, Gatc, Gatd1, Gatm, Gba2, Gbe1, Gbp4, Gbp5, Gbp6, Gc, Gca, Gcc1, Gcc2, Gcfc2, Gch1, Gchfr, Gclc,
Gcm2, Gcnt1, Gcnt2, Gcnt7, Gcsam, Gdap2, Gdf1, Gdf11, Gdf5, Gdpd5, Gemin2, Gemin5, Gemin6, Gemin7, Gemin8, Get3, Get4, Gfer, Gfm2, Gfod1, Gfod2, Gfpt2, Gga1, Gga2, Gga3,
Ggact, Ggct, Ggh, Ggps1, Ggta1, Ghdc, Ghr, Ghrl, Gid4, Gigyf1, Gigyf2, Gimap4, Gimap5, Gimap6, Gimap7, Gimap8, Gin1, Gins1, Gins2, Gins4, Gja4, Gja5, Gk, Gk5, Glcci1,
Glce, Gli1, Gli2, Gli3, Gli4, Glipr2, Glis2, Glis3, Glmn, Glrb, Glrx, Glrx5, Gls2, Glt8d2, Gltp, Gltpd2, Glyat, Gmcl1, Gmds, Gmeb1, Gmeb2, Gmip, Gmnn, Gmppa, Gmppb,
Gmpr2, Gna11, Gna14, Gna15, Gnb1l, Gnb3, Gnb4, Gnb5, Gne, Gng2, Gng3, Gng8, Gngt2, Gnl1, Gnl2, Gnpat, Gnpda2, Gnpnat1, Gnptab, Gnptg, Golga1, Golga3, Golm1, Gon4l, Gon7,
Gopc, Gorab, Gorasp1, Gosr1, Got1, Gpa33, Gpaa1, Gpalpp1, Gpank1, Gpat3, Gpatch1, Gpatch2, Gpatch2l, Gpatch3, Gpatch4, Gpatch8, Gpbp1l1, Gpc4, Gpc6, Gpd1l, Gpd2, Gphn, Gphra, Gpihbp1, Gpkow,
Gpm6a, Gpn1, Gpn2, Gpn3, Gpr107, Gpr137, Gpr137b, Gpr146, Gpr153, Gpr160, Gpr162, Gpr17, Gpr171, Gpr176, Gpr18, Gpr180, Gpr183, Gpr21, Gpr22, Gpr27, Gpr34, Gpr39, Gpr63, Gpr65, Gpr82,
Gpr85, Gprasp1, Gprasp2, Gprasp3, Gprc5b, Gprc5c, Gps2, Gpsm1, Gpsm3, Gpt, Gpx4, Gramd2b, Gramd4, Grap, Greb1, Greb1l, Grem1, Grhl2, Grhpr, Gria1, Gria4, Grid2, Grik2, Grik5, Gripap1,
Grk4, Grk5, Grk6, Grpel2, Grpr, Grwd1, Gsap, Gsdma, Gsdme, Gse1, Gsk3a, Gskip, Gss, Gsta1, Gsta2, Gsta6, Gstk1, Gstm4, Gstt3, Gtf2e1, Gtf2f2, Gtf2h2, Gtf2h3, Gtf2h4, Gtf2h5,
Gtf3a, Gtf3c5, Gtf3c6, Gtpbp1, Gtpbp10, Gtpbp2, Gtpbp3, Gtpbp4, Gtpbp8, Gucy1a1, Gucy1a2, Gucy1b1, Guf1, Gulp1, Gusb, Gxylt1, Gxylt2, Gypc, Gys1, Gzf1, Gzmm, H1f1, H1f10, H2ac1, H2ac20,
H2ac21, H2aj, H2ax, H2bc1, H2bc21, H3c1, H3c1-2, H6pd, Habp4, Hacd2, Hacd3, Hacd4, Hacl1, Hacl2, Hagh, Haghl, Harbi1, Hars2, Haspin, Haus3, Haus4, Haus5, Haus8l2, Hccs, Hck,
Hcls1, Hdac10, Hdac11, Hdac4, Hdac8, Hdac9, Hddc2, Hddc3, Hdhd2, Hdhd3, Hdhd5, Hdip1, Hdx, Heatr3, Heatr5a, Heatr5b, Heatr6, Hebp1, Hectd3, Hectd4, Helb, Helq, Helz, Helz2, Hemk1,
Hemk2, Herc3, Herpud2, Hes1, Hes6, Hexd, Hexim2, Hey2, Hfe, Hgf, Hgfac, Hgh1, Hiat1-ps1, Hibch, Hid1, Hif1an, Higd1a, Higd2a, Hinfp, Hint3, Hip1r, Hipk2, Hirip3, Hist1h2ah, Hist1h4a,
Hivep1, Hivep2, Hjurp, Hk2, Hlcs, Hlx, Hmbs, Hmcn1, Hmg20a, Hmg20b, Hmga1, Hmgb1-2, Hmgb2, Hmgcl, Hmgcr, Hmgcs1, Hmgxb3, Hmgxb4, Hmox1, Hnrnpab, Hnrnpc, Hnrnph3, Hoga1, Homer1, Homer3,
Homez, Hook1, Hook2, Hoxb2, Hoxb4, Hoxb6, Hoxb7, Hoxc5, Hoxc6, Hoxd3, Hoxd4, Hoxd8, Hoxd9, Hp, Hpcal1, Hpf1, Hpgd, Hprt1, Hps1, Hps3, Hps4, Hps6, Hpse, Hpx, Hras,
Hrct1, Hs1bp3, Hs2st1, Hs3st1, Hs3st3b1, Hs6st1, Hscb, Hsd17b1, Hsd17b10, Hsd17b13, Hsd17b8, Hsd3b5, Hsdl1, Hsf1, Hsh2d, Hspa12b, Hspa14, Hspa2, Hspa4l, Hspb2, Hspb6, Hspb7, Hspbap1, Hspbp1, Htatip2,
Htatsf1, Htr1f, Htr2a, Htr2b, Htra2, Htt, Hus1, Hvcn1, Hyal2, Hyal3, Hycc2, Hyls1, Iars1, Iba57, Ica1, Icam1, Icam2, Ice2, Icmt, Icoslg, Id2, Idnk, Ier5l, Iffo1, Ifgga2l1,
Ifgga2l2, Ifih1, Ifit1bl, Ifit2, Ifit3, Ifitm5, Ifnar2, Ifne, Ifngr2, Ifnk, Ifnlr1, Ifrd2, Ift122, Ift22, Ift25, Ift27, Ift38, Ift43, Ift54, Ift56, Ift57, Ift74, Ift80, Ift81, Ift88,
Iftap, Igdcc4, Igf2bp2, Igfbp2, Ighmbp2, Iglc1, Igsf11, Igsf3, Igsf5, Igsf6, Igsf7, Igsf8, Igtp, Ikbkb, Ikbke, Ikzf1, Ikzf2, Ikzf3, Ikzf5, Il10ra, Il10rb, Il12a, Il12rb2, Il13ra1, Il15,
Il16, Il17d, Il17ra, Il17rb, Il17rc, Il17rd, Il17re, Il18, Il18bp, Il1b, Il1r1, Il1rap, Il1rn, Il21r, Il2rb, Il2rg, Il34, Il3ra, Il4i1, Il6r, Ildr1, Immp1l, Imp3, Imp4, Impa2,
Impdh1, Inafm1, Incenp, Inf2, Ing1, Ing2, Ing3, Ing5, Inhba, Inip, Inka2, Ino80, Ino80c, Ino80d, Ino80e, Inpp1, Inpp4a, Inpp4b, Inpp5b, Inpp5d, Inpp5e, Inpp5f, Insyn1, Insyn2a, Ints11,
Ints12, Ints14, Ints15, Ints2, Ints3, Ints4, Ints5, Ints6l, Ints7, Ints9, Intu, Invs, Ipcef1, Ipmk, Ipo11, Ipo13, Ipo4, Ipp, Ippk, Iqcb1, Iqcc, Iqce, Iqgap2, Irag2, Irak1bp1,
Irak2, Irak3, Irak4, Irf2, Irf2bp1, Irf2bpl, Irf5, Irgm, Irgq, Irs1, Irs2, Isca2, Isg20l2, Isoc2a, Isoc2b, Isyna1, Itfg2, Itga3, Itga4, Itga7, Itgad, Itgae, Itgal, Itgax, Itgb1bp2,
Itgb2, Itgb3, Itgb3bp, Itgb4, Itgb6, Itgb7, Itgbl1, Itih3, Itih4, Itm2a, Itpk1, Itpkb, Itpkc, Itprid2, Itpripl1, Itsn1, Jade1, Jade2, Jade3, Jag1, Jag2, Jagn1, Jak3, Jam3, Jaml,
Jarid2, Jazf1, Jcad, Jdp2, Jmjd4, Jmjd6, Jmjd7, Josd2, Jph2, Jpt2, Jrk, Jrkl, Jtb, Jup, KACB_RAT, Kalrn, Kank3, Kat14, Kat2a, Kat6b, Kat8, Katna1, Katnb1, Katnbl1, Katnip,
Kbtbd3, Kbtbd4, Kbtbd8, Kcnb1, Kcnb2, Kcnd3, Kcne2, Kcne3, Kcne4, Kcnh2, Kcnip3, Kcnip4, Kcnj13, Kcnj14, Kcnj2, Kcnk1, Kcnk2, Kcnk5, Kcnk6, Kcnma1, Kcnmb1, Kcnn3, Kcnn4, Kcnrg, Kcns3,
Kctd1, Kctd11, Kctd12b, Kctd13, Kctd14, Kctd15, Kctd17, Kctd18, Kctd2, Kctd21, Kctd3, Kctd4, Kctd6, Kctd7, Kctd9, Kdm1b, Kdm2b, Kdm4b, Kdm4c, Kdm6b, Kdm8, Kdr, Kdsr, Keap1, Khdrbs3,
Khk, Khsrp, Kiaa0040, Kiaa0586, Kiaa0825, Kiaa1191, Kiaa1328, Kiaa1549, Kiaa1614, Kiaa1755, Kiaa1958, Kics2, Kif13a, Kif16b, Kif1a, Kif20a, Kif21a, Kif22, Kif23, Kif2a, Kif3a, Kif3b, Kif3c, Kif5c, Kif7,
Kifbp, Kifc3, Kin, Kirrel1, Kit, Kitlg, Kiz, Klc2, Klc4, Klf10, Klf13, Klf15, Klf16, Klf2, Klf4, Klf5, Klf6, Klf7, Klhl12, Klhl15, Klhl17, Klhl18, Klhl2, Klhl20, Klhl23,
Klhl25, Klhl26, Klhl28, Klhl32, Klhl35, Klhl36, Klhl4, Klhl42, Klhl5, Klhl6, Klhl8, Klk14, Klkb1, Klra1, Klrb1f, Kmo, Kmt5a, Kmt5c, Kng1, Knop1, Knstrn, Kpna2, Kpna5, Kptn, Krabd3,
Kras, Krt222, Krtcap3, Ksr1, Kyat1, Kyat3, L2hgdh, L3hypdh, L3mbtl2, L3mbtl3, Lacc1, Lactb, Lactb2, Lad1, Lama3, Lamb3, Lancl1, Lancl2, Large1, Larp1b, Larp6, Larp7, Lars2, Las1l, Lat,
Lat2, Layn, Lbp, Lcat, Lck, Lclat1, Lcmt2, Lcor, Lcorl, Lcp2, Lctl, Ldaf1, Ldah, Ldhd, Ldlr, Ldlrad1, Ldlrad4, Ldlrap1, Lef1, Lemd2, Lemd3, Leng9, Leo1, Lepr, Letm1,
Letm2, Letmd1, Lfng, Lgalsl, Lgi4, Lgr5, Lhcgr, Lhfpl2, Lhfpl5, Lhfpl6, Lhpp, Lias, Lifr, Lig1, Lig4, Lilra5, Lilrb3, Lime1, Limk1, Limk2, Lims2, Lin37, Lin52, Lin54, Lipe,
Lipf, Lipt1, Llgl1, Llgl2, Llph, Lman2l, Lmcd1, Lmf1, Lmf2, Lmln, Lmnb1, Lmnb2, Lmo4, Lmtk2, Lnpk, Lnx1, Lnx2, LOC100360933, LOC100361645, LOC100363112, LOC100910497, LOC100911841, LOC100911902, LOC100912030, LOC100912227,
LOC102547287, LOC102548541, LOC102553823, LOC102555217, LOC102555377, LOC102555453, LOC102555635, LOC102556096, LOC102556410, LOC103691310, LOC103695172, LOC108348302, LOC108349606, LOC108351137, LOC257650, LOC317588, LOC498231, LOC498414, LOC499219, LOC499565, LOC499573, LOC499843, LOC500350, LOC500877, LOC500948,
LOC502176, LOC679894, LOC684762-2, LOC684762-3, LOC684762-4, LOC685391, LOC685406, LOC690826, Lonrf2, Lonrf3, Loxl1, Loxl4, Lpcat1, Lpcat2, Lpcat4, Lpin1, Lpin2, Lpin3, Lpxn, Lrat, Lratd1, Lratd2, Lrba, Lrch1, Lrch2,
Lrch4, Lrfn4, Lrg1, Lrif1, Lrig1, Lrig2, Lrig3, Lrp11, Lrp12, Lrp3, Lrp4, Lrp5, Lrp8, Lrrc1, Lrrc14, Lrrc14b, Lrrc25, Lrrc28, Lrrc29, Lrrc32, Lrrc39, Lrrc4, Lrrc42, Lrrc45, Lrrc47,
Lrrc49, Lrrc4b, Lrrc57, Lrrc61, Lrrc71, Lrrc75a, Lrrc8a, Lrrc8b, Lrrc8c, Lrrc8d, Lrrc8e, Lrrcc1, Lrrk1, Lrrk2, Lrrn3, Lrrn4, Lrrn4cl, Lrrtm2, Lrsam1, Lrtm2, Lrwd1, Lsamp, Lsg1, Lsm1, Lsm10
